# nurse cell nucleus anchoring

Organism: Drosophila melanogaster
Source: Gene Ontology annotations
Aspect: biological process
Evidence codes: IMP mutant phenotype

Attachment of the nurse cell nucleus to the plasma membrane.

Genes annotated directly (1):
- Rok (Rho kinase): involved in, IMP PMID:16887114

Identifier: GO:0007302
Parent terms: is a nucleus localization
